Organism: Mus musculus
Source: MSigDB 2026.2.Mm, GO biological process

Members (35):
Abca5, Abcg1, Adipoq, Agt, Agtr1a, Agtr1b, Alox8, Apob, Apobr, Card6, Cd36, Crp, Csf1, Csf2, Hbp1, Il18, Il1b, Itgav, Itgb3, Ldah, Lpl, Mapk9, Msr1, Nfkb1, Nfkbia,
Pla2g3, Pla2g5, Ppara, Pparg, Prkch, Samd1, Selenok, Soat1, Tnf, Wnt5a

Set: GOBP_FOAM_CELL_DIFFERENTIATION
foam cell differentiation
Exact source: GO:0090077
